Set: chromatin remodeling (GO:0006338)
Organism: Saccharomyces cerevisiae
Source: YeastEnrichr library GO Biological Process 2018
Set type: genes annotated to a Gene Ontology biological process

Genes (66):
- ABF1 (DNA-binding protein ABF1)
- ABF2 (DNA-binding protein ABF2)
- ADA2 (chromatin-binding transcription regulator ADA2)
- ARP4 (Arp4p)
- ARP5 (actin-related protein ARP5)
- ARP6 (Arp6p)
- ARP7 (Arp7p)
- ARP8 (Arp8p)
- ARP9 (Arp9p)
- BDF1 (chromatin-binding protein BDF1)
- CHD1 (chromatin-remodeling ATPase CHD1)
- CHZ1 (Chz1p)
- ELF1 (Elf1p)
- FKH1 (forkhead family transcription factor FKH1)
- FKH2 (forkhead family transcription factor FKH2)
- FUN19 (Fun19p)
- FUN30 (DNA-dependent ATPase FUN30)
- GCN5 (histone acetyltransferase GCN5)
- HTL1 (Htl1p)
- HTZ1 (histone H2AZ)
- IES1 (Ies1p)
- IES3 (Ies3p)
- IES6 (Ies6p)
- INO80 (chromatin-remodeling ATPase INO80)
- IOC2 (Ioc2p)
- IOC3 (Ioc3p)
- IOC4 (Ioc4p)
- ISW1 (chromatin-remodeling ATPase ISW1)
- ISW2 (DNA translocase)
- LDB7 (Ldb7p)
- MRN1 (Mrn1p)
- MSN2 (stress-responsive transcriptional activator MSN2)
- MSN4 (stress-responsive transcriptional activator MSN4)
- NCB2 (negative cofactor 2 transcription regulator complex subunit NCB2)
- NHP6A (high-mobility group nucleosome-binding protein)
- NHP6B (high-mobility group nucleosome-binding protein)
- NPL6 (Npl6p)
- RAD54 (DNA-dependent ATPase RAD54)
- RPT6 (proteasome regulatory particle base subunit RPT6)
- RSC1 (RSC subunit protein RSC1)
- RSC2 (Rsc2p)
- RSC3 (Rsc3p)
- RSC30 (Rsc30p)
- RSC4 (Rsc4p)
- RSC58 (Rsc58p)
- RSC6 (Rsc6p)
- RSC8 (Rsc8p)
- RSC9 (Rsc9p)
- RTT102 (Rtt102p)
- RVB1 (RuvB family ATP-dependent DNA helicase pontin)
- RVB2 (RuvB family ATP-dependent DNA helicase reptin)
- SFH1 (Sfh1p)
- SIR3 (chromatin-silencing protein SIR3)
- SNF2 (SWI/SNF catalytic subunit SNF2)
- SNF5 (Snf5p)
- SNF6 (Snf6p)
- SPT6 (chromatin-remodeling histone chaperone SPT6)
- STH1 (RSC chromatin remodeling complex ATPase subunit STH1)
- SWI1 (Swi1p)
- SWI3 (Swi3p)
- SWR1 (chromatin-remodeling protein SWR1)
- TAF14 (TATA-binding protein-associated factor TAF14)
- TOP1 (DNA topoisomerase 1)
- TOP2 (DNA topoisomerase 2)
- UME6 (DNA-binding transcriptional regulator UME6)
- YOR338W (uncharacterized protein)
